olfactory bulb interneuron differentiation (GO:0021889)
Homo sapiens, miEAA, GO Annotations indirect mature

microRNAs (71):
- hsa-miR-103a-3p
- hsa-miR-7159-3p
- hsa-miR-423-5p
- hsa-miR-6132
- hsa-miR-548d-3p
- hsa-miR-4310
- hsa-miR-548ap-3p
- hsa-miR-548t-3p
- hsa-miR-122b-3p
- hsa-miR-5007-3p
- hsa-miR-891b
- hsa-miR-193a-3p
- hsa-miR-497-5p
- hsa-miR-374b-3p
- hsa-miR-4524a-5p
- hsa-miR-6510-5p
- hsa-miR-15a-5p
- hsa-miR-195-5p
- hsa-miR-21-3p
- hsa-miR-548z
- hsa-miR-6836-5p
- hsa-miR-320a-3p
- hsa-miR-4711-5p
- hsa-miR-548bb-3p
- hsa-miR-4530
- hsa-miR-424-5p
- hsa-miR-107
- hsa-miR-6720-5p
- hsa-miR-548h-3p
- hsa-miR-7112-3p
- hsa-miR-6512-3p
- hsa-miR-646
- hsa-miR-26b-5p
- hsa-miR-302d-3p
- hsa-miR-374c-3p
- hsa-miR-106a-3p
- hsa-miR-4289
- hsa-miR-4482-3p
- hsa-miR-302b-3p
- hsa-miR-622
- hsa-miR-548b-3p
- hsa-miR-4524b-5p
- hsa-miR-548ac
- hsa-miR-607
- hsa-miR-15b-5p
- hsa-miR-372-3p
- hsa-miR-503-5p
- hsa-miR-505-3p
- hsa-miR-338-3p
- hsa-miR-4776-3p
- hsa-miR-4659a-5p
- hsa-miR-1250-3p
- hsa-miR-5590-5p
- hsa-miR-19a-3p
- hsa-miR-3611
- hsa-miR-1256
- hsa-let-7e-5p
- hsa-miR-145-5p
- hsa-miR-1827
- hsa-miR-16-5p
- hsa-miR-1208
- hsa-miR-221-3p
- hsa-miR-4649-3p
- hsa-miR-146a-5p
- hsa-miR-6838-5p
- hsa-miR-7157-5p
- hsa-miR-548aa
- hsa-miR-744-5p
- hsa-miR-10b-3p
- hsa-miR-4659b-5p
- hsa-miR-146b-5p
